Organism: Homo sapiens
Source: Enrichr library DSigDB
Set type: genes related to a drug: targets, kinase assay hits, perturbation signatures and literature links
Resource: http://tanlab.ucdenver.edu/DSigDB/DSigDBv1.0/

Genes (11):
CAT CXCL8 FOS GNAI1 IL1A IL6 JUN PARP1 PTGS2 RGS12 SOD1

Gene list: BENZOYL PEROXIDE CTD 00005495
